# folic acid-containing compound metabolic process

Organism: Mus musculus
Source: Gene Ontology annotations
Aspect: biological process
Evidence codes: IDA direct assay; IEA electronic annotation; ISO sequence orthology

The chemical reactions and pathways involving a folic acid-containing compound, i.e. any of a group of heterocyclic compounds based on the pteroic acid skeleton conjugated with one or more L-glutamic acid or L-glutamate units.

Genes annotated directly (3):
- Mthfd1l (methylenetetrahydrofolate dehydrogenase (NADP+ dependent) 1-like): involved in, IEA; ISO
- Fpgs (folylpolyglutamyl synthetase): involved in, ISO
- Folh1 (folate hydrolase 1): acts upstream of or within, IDA PMID:11210180

Further genes annotated to more specific terms (23):
Atic, Shmt2, Slc46a1, Folr1, Ggh, Aldh1l2, Mthfr, Ftcd, Mthfd2, Gch1, Mthfs, Mthfsl, Sardh, Mtr, Dhfr, Aasdhppt, Mtrr, Dmgdh, Tyms, Aldh1l1, Mthfd1, Mthfd2l, Shmt1

Identifier: GO:0006760
Synonyms: folate and derivative metabolic process; folate and derivative metabolism; folate-containing compound metabolic process; folate-containing compound metabolism; folic acid and derivative metabolic process; folic acid and derivative metabolism
Parent terms: is a modified amino acid metabolic process; is a pteridine-containing compound metabolic process
Child terms with annotated genes: folic acid-containing compound biosynthetic process (20); folic acid-containing compound catabolic process (4); dihydrofolate metabolic process (2); tetrahydrofolate metabolic process (22); folic acid metabolic process (8); tetrahydrofolylpolyglutamate metabolic process (2)
